# negative regulation of nuclear-transcribed mRNA poly(A) tail shortening

Organism: Gallus gallus
Source: Gene Ontology annotations
Aspect: biological process
Evidence codes: IEA electronic annotation

Any process that decreases the frequency, rate or extent of poly(A) tail shortening of a nuclear-transcribed mRNA. Poly(A) tail shortening is the decrease in length of the poly(A) tail of an mRNA from full length to an oligo(A) length.

Genes annotated directly (2):
- PAPD5 (poly(A) RNA polymerase D5, non-canonical): involved in, IEA
- PAPD7 (poly(A) RNA polymerase D7, non-canonical): involved in, IEA

Identifier: GO:0060212
Parent terms: is a regulation of nuclear-transcribed mRNA poly(A) tail shortening; is a negative regulation of nuclear-transcribed mRNA catabolic process, deadenylation-dependent decay
Regulates: negatively regulates nuclear-transcribed mRNA poly(A) tail shortening
